Organism: Saccharomyces cerevisiae S288C
Source: Alliance of Genome Resources disease annotations
Evidence codes: IEA electronic annotation

Associated genes (1):
- CDC39 (CCR4-NOT core subunit CDC39): implicated via orthology, IEA based on CNOT1 (Hsa), Not1 (Dme)

Disease: Vissers-Bodmer syndrome
A syndrome that is characterized by global developmental delay with variably impaired intellectual development, speech delay, motor delay, and behavioral abnormalities apparent from infancy and that has material basis in heterozygous mutation in the CNOT1 gene on chromosome 16q21.
Identifier: DOID:0081397
Synonyms: VIBOS
Parent terms: is a autosomal dominant disease; is a intellectual disability; is a syndrome; is a speech disorder
